MECOM (Homo sapiens): relations recorded in MSigDB transcription factor motif sets

MECOM controls expression of ABCB7; ACACA; ACKR1; ACTC1; ACTR1A; ADAMTS3; ADAMTS6; ADNP; ADPRHL1; ALX1; AMMECR1L; ANAPC10; ANKRA2; ANP32D; AP3M2; APOOL; ARHGAP6; ARHGAP8; ARHGDIB; ARK2N; ARPC2; ARRDC3; ASB2; ASCL4; ASIC2.
MECOM controls expression of ATOH1; ATP5MC2; AZI2; B3GALNT2; BACE2; BCL11A; BCL11B; BCL6; BDNF; BEND4; BMP10; BMPR2; BUB3; C12orf42; C6orf62; C8orf34; CABLES1; CACNA1D; CALHM4; CAPNS2; CASK; CASQ2; CD180; CDH9; CDK14.
MECOM controls expression of CDK2AP1; CDKN2C; CEP20; CER1; CHAC1; CHCHD7; CHD2; CHD6; CHRDL1; CITED2; CLASP1; CLEC1B; CNP; CNTLN; COL13A1; COX8A; CPNE1; CRAT; CREB5; CRH; CRYAB; CSMD3; CSNK1E; CTNNA3; CYP17A1.
MECOM controls expression of CYP26B1; CYP46A1; DBNDD2; DCAF11; DDX17; DENND2B; DHRS3; DIDO1; DMD; DNAJA4; DNAJC1; DNAJC5B; DSG1; EBF1; EDN1; EHF; EIF5; ELAVL4; ELOVL3; EMX2; ENOX1; ENTR1; ESRRG; EVX1; EWSAT1.
MECOM controls expression of EXT1; EYA1; FABP2; FAM50A; FAM91A1; FBH1; FGF12; FGF13; FHL3; FN1; FOXP2; FUT11; FZD2; GAD1; GARRE1; GCG; GDI1; GJB1; GLIS3; GLRA2; GLYR1; GNAO1; GPR107; GPR22; GRIA3.
MECOM controls expression of GRIK3; GRIN2B; GRM1; GRM3; GSX1; H3-3A; H3-3B; H4C3; HAS2; HCN1; HECTD2; HEXIM1; HHATL; HHEX; HIPK1; HIPK3; HNF1B; HNRNPA0; HOXA1; HOXA2; HOXA3; HOXB3; HOXB5; HOXB7; HOXB8.
MECOM controls expression of HOXC11; HOXC12; HOXC4; HOXC6; HOXD10; HOXD4; HPSE2; HS3ST5; HSPB2; HSPB3; HTN1; HTR3B; IGF1; IKZF2; IL17B; IL1RAPL1; IL22; IL2RG; IL4; IL7; IPCEF1; IPO4; IRX5; ISL1; ITGA8.
MECOM controls expression of JAZF1; JPT2; KCNJ13; KCNJ16; KCNMB2; KIRREL3; KIRREL3-AS3; KIZ; KLF14; KLF5; KLF7; KTN1; KYNU; LDB2; LGI1; LINC00314; LINC03122; LIX1; LMO2; LMO3; LMO4; LONRF3; LOX; LPAR4; LRP1.
MECOM controls expression of LRR1; LRRC8A; LRRN1; LRRTM1; LRRTM3; LRTM1; LUC7L; LUC7L3; LUZP1; LZTS2; MAP2; MAP2K5; MAP4K5; MAX; MBNL1; MBNL2; MCTS1; MEF2A; MEIS2; MGAT4C; MGLL; MIR9-1HG; MORC4; MPDU1; MRPS23.
MECOM controls expression of MS4A4A; MSX2; MTMR10; MTUS1; MUCL3; MYCT1; MYH11; MYH2; MYH4; MYL6; MYO3B; NCAM2; NCBP3; NCDN; NDST2; NDUFA1; NEDD4; NEK10; NEK6; NEUROD2; NEUROD6; NF1; NFATC4; NHLH2; NIM1K.
MECOM controls expression of NKD1; NKX2-1; NMNAT3; NOTCH2; NOTCH2NLA; NR2F1; NR2F2; NR2F6; NRAS; NRG1; NRP1; NRXN3; NT5C1B; NTN4; OGN; OLIG3; ONECUT2; OPCML; OR13C3; ORC4; OTP; OTX2; PABIR1; PAX2; PCDHA5.
MECOM controls expression of PCF11; PCYT2; PDE4D; PDE7A; PDGFC; PDHA2; PDS5A; PDZRN4; PEPD; PHEX; PHOX2B; PI15; PKHD1L1; PKLR; PLAC1; PLAG1; PLPP3; POGZ; POU4F2; PPARGC1A; PPOX; PRDM1; PRG4; PRKAG1; PRL.
MECOM controls expression of PROX1; PTCH1; PTCH2; PTCHD4; PTGDR2; PTGFR; PTGR3; PTPRC; RAB11FIP1; RAB1A; RAB1B; RAI1; RAPGEFL1; RARG; RASD1; RASGRF2; RBFOX1; RBM39; RBM47; RCOR1; RELA; RELCH; RERE; RFX4; RHBDL3.
MECOM controls expression of RHOB; RHOG; RNF11; RNF113A; RORB; ROS1; RPS6KB1; RRAGA; RSPO2; RTKN2; RTN1; RUNX1T1; S100A16; SALL2; SALL3; SAMD11; SATB2; SCML1; SCUBE3; SEMA6A; SEMG1; SENP1; SEPHS2; SEPTIN9; SERTAD4.
MECOM controls expression of SESN3; SH3BGRL2; SHISA6; SIX1; SLC13A1; SLC17A6; SLC25A14; SLC26A9; SLC37A4; SLC40A1; SLC43A2; SLC44A1; SLC4A4; SLC7A3; SLC9A9; SLITRK2; SLITRK6; SMAD5; SMPX; SOBP; SORCS1; SOX11; SOX14; SOX5; SP3.
MECOM controls expression of SPATA31H1; SPINK4; SREK1; SRPK2; SRSF1; SRSF2; SSX5; STC1; STOML2; STON2; SUDS3; SUFU; SYNCRIP; TCEAL9; TCF4; TCP11L2; TDRD5; TENT5A; TGFB2; THBS2; TLCD4; TMEM47; TMEM62; TMOD4; TNFRSF8.
MECOM controls expression of TNFSF4; TOB1; TOR1AIP2; TPM1; TRAF4; TRMT44; TSHB; TTC29; TUG1; TWIST1; TYRO3; UBE2K; UBE2R2; UBR5; UBXN1; UBXN10; UCKL1; USP2; UTP18; VAMP1; VAMP3; VCL; VIS1; WDR82; WNT2B.
MECOM controls expression of WNT9A; WT1-AS; XCR1; XYLT2; ZFAND6; ZFHX3; ZFPM1; ZFPM2; ZFX; ZIC1; ZIC4; ZNF76; ZRANB1.
MECOM has its expression controlled by CEBPA; CUX1; E2F1; EBF2; ESRRA; FOXF2; FOXJ2; FOXO4; GATA1; GTF3A; HAND1; JUN; LEF1; MAZ; MTF1; NF1; OR5I1; POU2F1; POU3F2; PTF1A; RFX1; SP1; STAT4; STAT5A; TFAP2C.
MECOM has its expression controlled by VDR; VSX1; YY1.